# neurodevelopmental disorder with microcephaly, seizures, and cortical atrophy

Organism: Rattus norvegicus
Source: Alliance of Genome Resources disease annotations
Evidence codes: IEA electronic annotation

An autosomal recessive intellectual developmental disorder characterized by severe global developmental delay with poor motor and intellectual function apparent soon after birth; postnatal progressive microcephaly; and early-onset, frequent, and often intractable seizures that has material basis in homozygous or compound heterozygous mutation in the VARS1 gene on chromosome 6p21.

Associated genes (1):
- Vars1 (valyl-tRNA synthetase 1): implicated via orthology, IEA based on VARS1 (Hsa)

Identifier: DOID:0070755
Synonyms: NDMSCA; VARS1-related condition
Parent terms: is a autosomal recessive intellectual developmental disorder
